Gene list: PMC5359956-12864 2017 3625 MOESM1 ESM.xlsx-A5-WA5-5 DOWN
Species: Homo sapiens
Database: Enrichr library Rummagene signatures
Study: PMC5359956
Set type: gene sets mined from supplementary tables of open-access papers
Resource: https://rummagene.com/

Labelled down (455):
AAGAB, ACADSB, ACAT2, ACBD3, ACOX1, ACP6, ACTR2, ADH5, AGTR1, AGTR2, AHSA1, ALKBH2, AMN1, ANG, ANKRD22, ANXA5, AP1M1, ARIH2, ARL11, ARL6IP1, ASB1, ASIC5, ATG3, ATG4B, ATIC,
ATP5MK, ATP5PB, ATP6V1B2, ATP6V1G1, ATP8A2, AURKA, B9D1, BBS4, BCL10, BFAR, BHLHA15, BIK, BIRC8, BLOC1S4, BMAL2, BMP2K, BMP5, BOD1, BOD1L2, BPNT1, BRAP, BTBD3, BUB3, BZW2, C1QB,
C1S, CALHM6, CAMP, CARD9, CARHSP1, CARS1, CASP8, CBLN4, CBY2, CCDC40, CCDC90B, CCR5, CCR6, CCT2, CCT5, CD3D, CD40LG, CD82, CD86, CENPC, CENPV, CEP41, CEP95, CES1, CES1P1,
CHCHD6, CHGA, CHP1, CIAO2A, CLMN, CLTRN, COG3, COG5, COMT, COPS7A, CPT2, CSTB, CTLA4, CTNNBL1, CX3CR1, CXCL14, CYB5A, DAGLB, DAPP1, DCLK3, DCSTAMP, DDX25, DDX47, DEGS2, DENND10,
DENND10P1, DHCR7, DHRS11, DIAPH1, DOLK, DPCD, DPH3, DPH3P1, DPP8, DRG2, DTYMK, DYNC1I2, ECT2, EHF, EIF2S3, EIF2S3B, EIF3M, ELOC, EMC8, EOMES, ERAL1, ERMP1, ESS2, EVI2B, EXO1,
EXOC4, EXOC5, EXOSC9, EZH2, FAM107A, FAM107B, FAM114A2, FAM13A, FAM185A, FAM3B, FAM3D, FBXO28, FBXO39, FBXW11, FDFT1, FGG, FRK, FUNDC2, GABPB1, GALNT11, GALNT3, GAS7, GCOM1, GGCT, GGT1,
GGT2P, GGT3P, GGTLC1, GGTLC2, GGTLC3, GLIPR1, GLOD5, GNPNAT1, GORASP1, GOSR2, GOT1, GPBP1L1, GPN3, GPR107, GPR34, GRAP, GRAPL, GRHL1, GRK4, GZMK, HAT1, HBE1, HCN2, HDLBP, HEMGN,
HSPA4, ICA1, ICE2, IFNAR1, IFNGR1, IFT27, IFT52, IFT81, IGSF1, IGSF6, IK, IL10RB, IL15, INSIG2, IPO5, ITGB6, JAKMIP1, KATNA1, KBTBD2, KCNK1, KCNK13, KCTD10, KCTD20, KDSR, KIAA0930,
KIF14, KLHDC3, KLHL20, KPNA2, LAMTOR3, LDAF1, LGALS8, LIAS, LIPI, LONP2, LPAR5, LXN, LYG2, LYN, MAEA, MAGOH, MAGT1, MANBA, MAP3K2, MAPK6, MAPKAPK5, MARVELD3, MAU2, ME1, MED8,
METTL25, METTL2A, METTL2B, METTL5, METTL9, MICAL3, MIPEP, MKI67, MLLT10, MMACHC, MNAT1, MOB4, MOG, MRPL14, MRPL18, MRPL42, MRPL57, MTF1, MTF2, MYZAP, NABP1, NARS2, NCOA3, NDRG3, NDUFA9,
NDUFAF4, NDUFB4, NMNAT3, NOL7, NPC1, NR2C2, NSDHL, NSL1, NSMCE4A, NUFIP1, NUTF2, OMA1, OSBPL10, OSGEPL1, OSTC, OTUD7A, PANK3, PARVG, PBK, PCCA, PDE9A, PDSS2, PDXK, PEAK1, PERP,
PHACTR1, PITRM1, PLCXD1, PLD4, PLEKHA8, PLEKHA8P1, PLEKHF2, POLD3, POLR2M, POLR3A, PPARD, PPARG, PPID, PPIE, PPIL3, PPM1A, PPM1F, PPP2R3C, PRKCE, PRKCZ, PRR14L, PRR5L, PSEN1, PSEN2, PSMA3,
PSMA7, PSMB7, PSMC1, PSMC2, PSME3IP1, PSPH, PSTPIP1, PTTG1IP, PWP1, QRICH1, RAB11FIP1, RAB18, RAB27A, RAB35, RAD54B, RALB, RANBP1, RANGAP1, RBM33, RCBTB2, RDH12, RFESD, RGS18, RHAG, RHCE,
RHD, RIN2, RIOK3, RNF139, RNF146, RNF185, RNGTT, RNMT, RNPC3, RPF1, RPL3, RPP40, RRP9, RSPH9, SACK1B, SAP30BP, SBSPON, SDCBP, SEC22A, SEC23A, SEPSECS, SFMBT2, SFR1, SFXN4, SH3GLB1,
SLC10A7, SLC25A19, SLC2A14, SLC2A3, SLC35A5, SLC35G1, SLC36A4, SLC38A6, SLC75A1, SNAPC3, SNRPB, SNRPD1, SNU13, SNX13, SOCS6, SPATA6, SPCS1, SPI1, SPICE1, SRBD1, STAM2, STAU2, SUMF2, SYAP1, SYNJ2,
SYPL1, TAF12, TAX1BP1, TBC1D1, TC2N, TCP11L2, TECPR2, TERF1, TERF2IP, TFB1M, TLR4, TLR6, TLR7, TMBIM4, TMEM131L, TMEM192, TMEM60, TMOD4, TMX4, TNFAIP8, TNFRSF11B, TNFSF11, TNFSF13B, TOE1, TOMM7,
TP53RK, TPP2, TRAF3, TRAM1, TRMT10C, TRMT11, TRMT61A, TSEN15, TSN, TSPAN14, TSPO2, TTLL5, TUBB1, TXN2, TXNL4B, TXNRD1, TXNRD3, UBE2G2, UBE2I, UBE3A, UBXN7, UQCC1, UQCRC1, UROD, USP3,
USP45, USP47, UTP25, VAMP2, VMA21, VPS26C, VPS36, VPS4B, WDFY3, WDR4, WDR75, XIAP, XPO4, XRCC2, XRCC5, XYLB, YAE1, ZBTB14, ZBTB2, ZBTB26, ZBTB33, ZBTB43, ZBTB44, ZBTB6, ZCCHC10,
ZDHHC13, ZNF207, ZNF410, ZNF622, ZYG11B
